Gene list: Chlorprothixene
Species: Homo sapiens
Database: Harmonizome dataset HMDB Metabolites of Enzymes
Link: http://www.hmdb.ca/metabolites/HMDB15369
Set type: metabolite
Association: protein-metabolite associations by manual literature curation
Measurement: association by literature curation

Genes (13):
HTR2A, HTR2B, CHRM4, HTR2C, HRH1, CHRM2, CHRM3, DRD1, CHRM1, DRD3, ABCB1, CHRM5, DRD2
